Disease: Chediak-Higashi syndrome
Species: Mus musculus
Database: Alliance of Genome Resources disease annotations
Description: A syndrome characterized by oculocutaneous albinism, immune deficiency, coagulation deficiency and neuropathy and that has material basis in homozygous or compound heterozygous mutation in the lysosomal trafficking regulator gene (LYST) on chromosome 1q42.
Identifier: DOID:2935
Synonyms: Chediak - Steinbrinck anomaly; Chediak-Steinbrinck-Higashi syndrome; CHS; Chédiak-Higashi syndrome; neutropenia and hyperlymphocytosis with large granular lymphocytes; oculocutaneous albinism with leukocyte defect
Parent terms: is a autosomal recessive disease; is a phagocyte bactericidal dysfunction; is a Syndromic Oculocutaneous Albinism; is a Hereditary Autoinflammatory Diseases
Evidence codes: IEA electronic annotation; TAS traceable author statement

Associated genes (3):
- Wdfy3 (WD repeat and FYVE domain containing 3): implicated via orthology, IEA based on BPH1 (Sce)
- Lyst (lysosomal trafficking regulator): implicated, TAS (Lyst<bg-Lac>); TAS (Lyst<bg-18J>) PMID:25917818; TAS (Lyst<bg-2Btlr>); 13 more | implicated via orthology, IEA based on BPH1 (Sce), LYST (Hsa), Lyst (Rno), mv (Dme)
- Wdfy4 (WD repeat and FYVE domain containing 4): implicated via orthology, IEA based on BPH1 (Sce)
